post-transcriptional gene silencing (GO:0016441)
Mus musculus, miEAA, GO Annotations indirect mature

microRNAs (29):
mmu-miR-743b-3p, mmu-miR-26a-5p, mmu-miR-669g, mmu-miR-706, mmu-miR-452-3p, mmu-miR-450b-5p, mmu-miR-290a-5p, mmu-miR-495-3p, mmu-miR-33-5p, mmu-miR-743a-3p, mmu-miR-30e-5p, mmu-miR-292a-5p, mmu-miR-466l-3p, mmu-miR-539-5p, mmu-miR-324-3p, mmu-miR-541-5p, mmu-miR-19b-3p, mmu-miR-17-5p, mmu-miR-340-5p, mmu-miR-23b-3p, mmu-miR-1192, mmu-miR-425-5p, mmu-miR-297a-5p, mmu-miR-34b-5p, mmu-miR-181a-5p,
mmu-miR-129-5p, mmu-miR-758-3p, mmu-miR-23a-3p, mmu-miR-223-3p
